# inactive sex chromosome (GO:0098577)

Organism: Homo sapiens
Source: miEAA, GO Annotations indirect mature

microRNAs (119):
- hsa-let-7a-3p
- hsa-let-7b-3p
- hsa-let-7c-3p
- hsa-let-7f-1-3p
- hsa-let-7f-2-3p
- hsa-miR-1-3p
- hsa-miR-101-3p
- hsa-miR-1185-1-3p
- hsa-miR-1185-2-3p
- hsa-miR-1233-5p
- hsa-miR-1245b-3p
- hsa-miR-1270
- hsa-miR-144-3p
- hsa-miR-149-5p
- hsa-miR-16-1-3p
- hsa-miR-17-5p
- hsa-miR-186-5p
- hsa-miR-190a-3p
- hsa-miR-198
- hsa-miR-19a-3p
- hsa-miR-19b-3p
- hsa-miR-2113
- hsa-miR-2117
- hsa-miR-2467-3p
- hsa-miR-26a-5p
- hsa-miR-27b-3p
- hsa-miR-30a-3p
- hsa-miR-30c-1-3p
- hsa-miR-30c-2-3p
- hsa-miR-30c-5p
- hsa-miR-30d-3p
- hsa-miR-30e-3p
- hsa-miR-3133
- hsa-miR-3154
- hsa-miR-3163
- hsa-miR-320e
- hsa-miR-329-5p
- hsa-miR-34a-3p
- hsa-miR-3611
- hsa-miR-3613-3p
- hsa-miR-3662
- hsa-miR-3668
- hsa-miR-3678-3p
- hsa-miR-377-5p
- hsa-miR-3924
- hsa-miR-3942-3p
- hsa-miR-3945
- hsa-miR-410-3p
- hsa-miR-4265
- hsa-miR-4277
- hsa-miR-4296
- hsa-miR-4322
- hsa-miR-4434
- hsa-miR-4516
- hsa-miR-4531
- hsa-miR-4536-3p
- hsa-miR-4648
- hsa-miR-4654
- hsa-miR-4663
- hsa-miR-4728-3p
- hsa-miR-4753-3p
- hsa-miR-4761-3p
- hsa-miR-4769-5p
- hsa-miR-4789-5p
- hsa-miR-493-3p
- hsa-miR-5007-3p
- hsa-miR-501-5p
- hsa-miR-5010-3p
- hsa-miR-5011-5p
- hsa-miR-5094
- hsa-miR-5100
- hsa-miR-517a-3p
- hsa-miR-517b-3p
- hsa-miR-517c-3p
- hsa-miR-539-5p
- hsa-miR-548ae-3p
- hsa-miR-548aj-3p
- hsa-miR-548aq-3p
- hsa-miR-548av-3p
- hsa-miR-548c-3p
- hsa-miR-548g-3p
- hsa-miR-548x-3p
- hsa-miR-551b-5p
- hsa-miR-5683
- hsa-miR-5689
- hsa-miR-5692a
- hsa-miR-5703
- hsa-miR-577
- hsa-miR-578
- hsa-miR-584-3p
- hsa-miR-597-3p
- hsa-miR-6086
- hsa-miR-615-3p
- hsa-miR-620
- hsa-miR-642a-3p
- hsa-miR-642b-3p
- hsa-miR-6505-3p
- hsa-miR-655-5p
- hsa-miR-6730-3p
- hsa-miR-6731-5p
- hsa-miR-6732-3p
- hsa-miR-6759-5p
- hsa-miR-6770-5p
- hsa-miR-6778-5p
- hsa-miR-6788-5p
- hsa-miR-6796-5p
- hsa-miR-6809-3p
- hsa-miR-6835-3p
- hsa-miR-6878-5p
- hsa-miR-7-5p
- hsa-miR-7159-3p
- hsa-miR-7160-5p
- hsa-miR-7162-3p
- hsa-miR-7850-5p
- hsa-miR-8077
- hsa-miR-8085
- hsa-miR-888-3p
- hsa-miR-942-3p
- hsa-miR-98-3p
